Gene set: Dowling-Degos disease(DOID:0060256)
Species: Caenorhabditis elegans
Database: WormEnrichr library Human Diseases from WormBase 2018
Set type: genes linked to a human disease

Genes (11):
ifa-1, ifa-3, ifa-4, ifb-1, ifb-2, ifc-1, ifc-2, ifd-1, ifd-2, mua-6, pfut-1
